synaptic signaling
Xenopus laevis, Gene Ontology annotations

Cell-cell signaling to, from or within a synapse.

Identifier: GO:0099536
Parent terms: is a cell-cell signaling
Child terms with annotated genes: postsynaptic signal transduction (4); trans-synaptic signaling (45); signal release from synapse (12)
Aspect: biological process
Evidence codes: IEA electronic annotation

Genes annotated directly: acts upstream of or within, IEA (4):
chrm1.L, chrm1.S, chrm5.L, chrm5.S

Further genes annotated to more specific terms (49):
doc2a.S, pmch.S, cep89.L, cadps.L, elfn1.L, gna11.L, syn1.S, gabrb1.L, syn2.S, rapsn.L, lin7c.2.L, sv2b.S, gnaq.S, doc2b.L, gabrb2.L, gabrb3.S, sv2a.L, pnoc.S, sv2c.S, lin7b.L, vamp2.L, rapsn.S, htr1d.S, dlg1.S, dlg4.S,
syn2.L, htr7l.L, elfn2.L, pnoc.L, dlg3.L, elfn1.S, lin7c.L, chrm3.L, htr1b.S, dlg1.L, sv2b.L, cadps.S, cadps2.L, sv2c.L, unc13c.L, cadps2.S, gnaq.L, htr7l.S, doc2a.L, htr7.L, syn3.L, elfn2.S, htr1b.L, sv2a.S
